Thermoplasmatales archaeon BRNA1: curated Gene Ontology annotations
Source: UniProt-GOA
Evidence codes: EXP inferred from experiment

homoserine O-acetyltransferase activity (molecular function, GO:0004414)
- metAA (Homoserine O-acetyltransferase): enables, EXP PMID:28581482
